NEK1 (NIMA related kinase 1)
Homo sapiens, KEA3, Cheng.PPI library

Content: binding partners compiled by Cheng and colleagues

Interacting proteins (14):
- ATRX (ATRX chromatin remodeler)
- PPP2R5D (protein phosphatase 2 regulatory subunit B'delta)
- TSC2 (TSC complex subunit 2)
- CTNNAL1 (catenin alpha like 1)
- YWHAH (tyrosine 3-monooxygenase/tryptophan 5-monooxygenase activation protein eta)
- KIF3A (kinesin family member 3A)
- PPP2R5A (protein phosphatase 2 regulatory subunit B'alpha)
- ZNF350 (zinc finger protein 350)
- MRE11 (MRE11 double strand break repair nuclease)
- FEZ1 (fasciculation and elongation protein zeta 1)
- EXOSC4 (exosome component 4)
- FEZ2 (fasciculation and elongation protein zeta 2)
- CSN2 (casein beta)
- HDAC7 (histone deacetylase 7)
